# seminal clot liquefaction

Organism: Mus musculus
Source: Gene Ontology annotations
Aspect: biological process
Evidence codes: IEA electronic annotation; ISO sequence orthology; ISS sequence or structural similarity

The reproductive process in which coagulated semen becomes liquid following ejaculation, allowing the progressive release of motile spermatozoa.

Genes annotated directly (2):
- Klk14 (kallikrein related-peptidase 14): involved in, ISS; ISO
- Serpina5 (serine (or cysteine) peptidase inhibitor, clade A, member 5): involved in, IEA; ISO

Identifier: GO:0070684
Synonyms: semen liquefaction
Parent terms: is a multicellular organismal reproductive process; part of insemination
